Organism: Drosophila melanogaster
Source: FlyEnrichr library GO Biological Process 2018
Set type: genes annotated to a Gene Ontology biological process

Genes (46):
Akt, Arf6, Arp3, blow, CalpA, Ced-12, CG9961, Crk, dock, foxo, Gapdh1, hbs, Hem, InR, kirre, lbe, lbl, lmd, mbc, Mef2, mib2, Mp20, Pak3, Pfk, Pgk,
Pglym78, PyK, Rac1, Rac2, rols, rost, rst, S6k, SCAR, sing, Six4, siz, sls, sns, Thor, mTor, Tpi, Vav, Vrp1, WASp, Whamy

Gene list: myotube differentiation (GO:0014902)
